Organism: Homo sapiens
Source: Harmonizome dataset HMDB Metabolites of Enzymes
Set type: metabolite
Association: protein-metabolite associations by manual literature curation
Measurement: association by literature curation

Genes (77):
PLA2G2D, PLA2G3, PCYT1B, PLA2G15, PLA2G12B, PLA2G10, PLA2G4A, PLD4, SCGB1A1, PNPLA6, LYPLA1, ATP9A, LPCAT3, LRAT, PLA2G1B, PLD3, ATP11C, ATP8B2, PLD1, CLC, APOA5, PCTP, LCAT, BDH1, ATP11A,
PLSCR2, PLSCR4, PITPNM1, PITPNA, PLA2G4B, ABCB4, PLB1, PLSCR1, MOGAT2, ATP10A, CHPT1, PEBP1, LPCAT1, PITPNB, PCYT1A, ATP8A1, PLSCR5, ATP8B4, PTDSS1, PLA2G4E, PLA2G6, LPCAT2, PLA2G4F, PLA2G5, PLA2G4C,
ATP8B3, ATP11B, PLSCR3, ATP8A2, ARFGAP1, PLD6, PLA2G4D, PLD2, PITPNM3, PEBP4, LYPLA2, PLA2G2F, CHKA, PLTP, SGMS1, ATP10D, PITPNM2, PLA2G2E, PLA2G12A, CEPT1, ATP8B1, PLCD3, PLA2G2C, PEMT, SGMS2,
PLA2G2A, ATP10B

Set: PC(24:1(15Z)/18:0)
Link: http://www.hmdb.ca/metabolites/HMDB08793
